# regulation of store-operated calcium entry

Organism: Danio rerio
Source: Gene Ontology annotations
Aspect: biological process
Evidence codes: IBA biological aspect of ancestor; IEA electronic annotation; ISS sequence or structural similarity

Any process that modulates the frequency, rate or extent of store-operated calcium entry.

Genes annotated directly (3):
- saraf (store-operated calcium entry-associated regulatory factor): involved in, IEA; ISS; IBA
- gramd2aa (GRAM domain containing 2Aa): involved in, IBA
- efhb (EF-hand domain family, member B): involved in, IBA

Identifier: GO:2001256
Synonyms: regulation of capacitative calcium entry; regulation of SOCE; regulation of store-operated calcium import
Parent terms: is a regulation of calcium ion transport
Regulates: regulates store-operated calcium entry
